SLC30A1
Homo sapiens, miEAA, miRTarBase mature

microRNAs (46):
- hsa-miR-186-5p
- hsa-miR-526b-3p
- hsa-miR-519b-3p
- hsa-miR-548ap-3p
- hsa-miR-548bb-3p
- hsa-miR-4501
- hsa-miR-548d-3p
- hsa-miR-33b-5p
- hsa-miR-3611
- hsa-miR-511-5p
- hsa-miR-1277-5p
- hsa-miR-615-3p
- hsa-miR-548h-3p
- hsa-miR-106b-5p
- hsa-miR-6830-3p
- hsa-miR-5571-5p
- hsa-miR-193b-3p
- hsa-miR-497-3p
- hsa-miR-20a-5p
- hsa-miR-33a-5p
- hsa-miR-519d-3p
- hsa-miR-4524b-3p
- hsa-miR-5692a
- hsa-miR-7705
- hsa-miR-548ac
- hsa-miR-4506
- hsa-miR-155-5p
- hsa-miR-3133
- hsa-miR-20b-5p
- hsa-miR-93-5p
- hsa-miR-548aa
- hsa-miR-6728-3p
- hsa-miR-548t-3p
- hsa-miR-6744-5p
- hsa-miR-519a-3p
- hsa-let-7b-5p
- hsa-miR-888-5p
- hsa-miR-6776-3p
- hsa-miR-106a-5p
- hsa-miR-519c-3p
- hsa-miR-16-5p
- hsa-miR-17-5p
- hsa-miR-3191-5p
- hsa-miR-187-5p
- hsa-miR-548z
- hsa-miR-496
